Organism: Homo sapiens
Source: Harmonizome dataset Pathway Commons Protein-Protein Interactions
Set type: interacting protein
Association: protein-protein associations from low-throughput or high-throughput protein-protein interaction data
Measurement: association by data aggregation

Genes (877):
ABCA6, ABLIM1, ABLIM3, ACIN1, ACLY, ACTA2, ACTB, ACTBL2, ACTC1, ACTG1, ACTG2, ACTN1, ACTN4, ACTR2, ACTR3, AGO1, AGO2, AGO3, AHCY, AHNAK, AHSA1, AIFM1, AIMP1, AIMP2, ALB,
ALDH1B1, ALDH3A2, ALYREF, AMPD1, ANAPC1, ANK2, ANXA2, ANXA6, AP2A1, AP2B1, AP2M1, AP2S1, API5, APOA1, APOBEC3B, APOC1, APOC3, ARPC1A, ARPC2, ARPC3, ARPC4, ARPC5, ASPH, ATAD3A, ATG13,
ATG16L1, ATG3, ATG4A, ATG4B, ATG7, ATP1A1, ATP5F1A, ATP5F1B, ATP5F1C, ATP5PB, AUH, BAG4, BCLAF1, BEND5, BMI1, BUB3, BUD23, BUD31, C18orf32, C19orf53, C1QA, C1QBP, C1QC, CAD, CALU,
CAMK2D, CAND1, CAPRIN1, CAPZB, CARM1, CAVIN1, CBLB, CBR1, CBX3, CCDC88C, CCM2L, CCT2, CCT3, CCT4, CCT5, CCT6A, CCT7, CCT8, CD59, CDC37, CDC42, CELF1, CENPF, CFL1, CFL2,
CHCHD1, CHGB, CHTOP, CIZ1, CKAP4, CKAP5, CKB, CLINT1, CLTC, CLTCL1, CLU, CNMD, COL17A1, COLGALT1, COPB1, COPS5, CORO1B, CORO1C, COXFA4, CP, CPAP, CPSF2, CPSF6, CPSF7, CPT1A,
CRYBG1, CSDE1, CSNK2A1, CSNK2A2, CSRP2, CSTA, CSTB, CSTF2, CSTF3, CTNND1, CTPS1, CTTN, CUL3, CUL9, CYP2C8, DAP3, DAPK3, DARS1, DARS2, DAZAP1, DBN1, DDX1, DDX17, DDX18, DDX20,
DDX21, DDX39B, DDX3X, DDX41, DDX46, DDX47, DDX5, DDX50, DDX54, DDX6, DENND3, DFFA, DGAT2L7P, DHX15, DHX16, DHX8, DHX9, DIS3, DLAT, DLD, DLST, DNAJA1, DNAJA2, DNAJC10, DNAJC7,
DNTT, DOCK7, DOK1, DSG1, DSP, DST, DUT, DYNC1H1, DYNC1LI1, DYNLL1, EED, EEF1A1, EEF1A2, EEF1B2, EEF1D, EEF1E1, EEF1G, EEF2, EFTUD2, EGFR, EHHADH, EIF3A, EIF3B, EIF3C, EIF3D,
EIF3E, EIF3F, EIF3G, EIF3H, EIF3I, EIF3K, EIF3L, EIF3M, EIF4A1, EIF4A3, EIF4B, EIF4G1, EIF4H, EIF5A, EIF5A2, ELAVL1, EMG1, ENO1, ENO2, EPPK1, EPRS1, ERH, ERVK-10, ESR1, EWSR1,
EXOSC2, EXOSC4, EXOSC5, EZH2, F8, FAM169A, FAM91A1, FASN, FASTKD2, FBL, FBXW11, FGA, FGFBP1, FLG, FLG2, FLII, FLNA, FLNB, FLNC, FMR1, FN1, FNTA, FOXK1, FOXK2, FSCN1,
FUBP1, FUBP3, FUNDC1, FUS, FXR1, FYCO1, G3BP1, G3BP2, GABARAP, GABARAPL1, GABARAPL2, GAPDH, GART, GDI1, GEMIN5, GFAP, GGH, GIT2, GLO1, GMDS, GMFB, GMPS, GPI, GRB2, GRWD1,
GSN, GSTM1, GSTM3, GSTP1, GTF2I, GTPBP10, GVINP1, GYG1, GYS1, H1-10, H1-2, H1-4, H1-5, H2AC19, H2BC21, H2BC9, H3C2, H4C6, HACD3, HADHA, HADHB, HBA2, HDAC3, HDLBP, HERC2,
HNRNPA0, HNRNPA1, HNRNPA2B1, HNRNPA3, HNRNPAB, HNRNPC, HNRNPCL1, HNRNPD, HNRNPDL, HNRNPF, HNRNPH1, HNRNPH2, HNRNPH3, HNRNPK, HNRNPL, HNRNPM, HNRNPR, HNRNPU, HNRNPUL1, HNRNPUL2, HSBP1, HSD17B10, HSD17B4, HSP90AA1, HSP90AB1,
HSP90AB2P, HSPA1B, HSPA1L, HSPA4, HSPA4L, HSPA5, HSPA6, HSPA7, HSPA8, HSPA9, HSPB1, HSPD1, HSPH1, HTATSF1, HTRA1, HUWE1, IARS1, IFI16, IGF2BP1, IGKC, IK, ILF2, ILF3, IMPDH2, IPO7,
IQCB1, IQGAP1, IQGAP2, IQSEC1, IRS4, ITPR3, JUP, KARS1, KCNH2, KCTD12, KEAP1, KHDRBS1, KHSRP, KLHL12, KPNA2, KPNB1, KRT1, KRT10, KRT13, KRT14, KRT16, KRT17, KRT18, KRT2, KRT24,
KRT27, KRT5, KRT7, KRT71, KRT75, KRT76, KRT77, KRT78, KRT8, KRT9, KYAT3, LAD1, LARP4, LARS1, LDHA, LDHB, LGALS3BP, LIMA1, LLGL1, LMNA, LMNB1, LMO7, LRPPRC, LRRC47, LRRC59,
LRRFIP2, LRRK2, LSM2, LSM3, LSM6, LSM7, LTV1, LUC7L2, LUZP1, MACF1, MAP1A, MAP1B, MAP1LC3A, MAP1LC3B, MAP1LC3B2, MAP1LC3C, MAP1S, MAP4, MAP7D1, MARS1, MAT2A, MATR3, MCCC2, MCM3, MCM5,
MDH2, MED1, MGME1, MIF, MKI67, MMP2, MOCOS, MOGS, MOV10, MPRIP, MRM1, MRPS11, MRPS14, MRPS18B, MRPS18C, MRPS2, MRPS22, MRPS23, MRPS27, MRPS28, MRPS31, MRPS34, MRPS35, MRPS9, MSH2,
MSH6, MTAP, MTDH, MTHFD1, MTHFD1L, MTREX, MYCBP2, MYH10, MYH14, MYH9, MYL12A, MYL6, MYO18A, MYO1A, MYO1B, MYO1C, MYO3B, MYO6, NAA38, NAP1L1, NAP1L4, NCOA5, NCOR1, NEDD4, NEK1,
NEK9, NEXN, NFKB1, NIPSNAP1, NIPSNAP2, NLRP1, NME1, NOA1, NONO, NOP14, NOP53, NPM1, NRF1, NSMAF, NSUN2, NUCLEOLIN, NUDT1, NUDT21, NUMA1, NUP153, NUP210, NUP214, NUP42, NUP50, NUP62,
NUP88, NUSAP1, OAT, P3H1, PABPC1, PABPN1, PAICS, PARP1, PAWR, PCBP1, PCBP2, PCMT1, PCNA, PDCD6, PDCD6IP, PDE4B, PDHB, PDIA6, PDLIM7, PDXK, PEF1, PFN1, PHB1, PHB2, PHGDH,
PKM, PKP3, PLEC, PLOD1, PLOD3, PLS3, PML, PNO1, POFUT2, POLD1, POLD3, POLDIP3, POLR1C, POLR2A, POLR2B, POLR2C, POLR2E, POLR2H, POLR2I, PPA1, PPIA, PPIL4, PPP1CA, PPP1CB, PPP1CC,
PPP1R10, PPP1R12A, PPP1R9B, PPP2R1A, PPP3CA, PPP6R3, PRDX1, PRDX2, PRDX3, PRDX6, PRKAR2A, PRKCI, PRKDC, PRMT5, PRPF19, PRPF38B, PRPF39, PRPF4, PRPF6, PRPF8, PRRC2C, PSMB5, PSPC1, PTBP1, PTCD3,
PTPN11, PTPN5, PUF60, PURA, QARS, QDPR, RAB3GAP1, RAB3GAP2, RACGAP1, RAI14, RANBP1, RANBP2, RARS1, RARS2, RASSF1, RASSF5, RB1CC1, RBBP4, RBBP6, RBBP7, RBM12B, RBM14, RBM15, RBM15B, RBM19,
RBM22, RBM27, RBM3, RBM39, RBMX, RBMXL2, RCBTB1, RCC2, RECQL, RFC2, RIF1, RNPS1, ROBO3, RPA1, RPA2, RPL10, RPL11, RPL12, RPL13, RPL14, RPL17, RPL18, RPL18A, RPL19, RPL21,
RPL22, RPL23, RPL23A, RPL24, RPL26, RPL27, RPL27A, RPL3, RPL30, RPL31, RPL32, RPL35, RPL35A, RPL36, RPL36A, RPL38, RPL4, RPL5, RPL6, RPL7, RPL7A, RPL8, RPLP0, RPLP1, RPLP2,
RPP38, RPS10, RPS11, RPS12, RPS13, RPS14, RPS15A, RPS16, RPS17, RPS18, RPS2, RPS20, RPS23, RPS24, RPS25, RPS26, RPS27, RPS28, RPS29, RPS3, RPS3A, RPS4X, RPS5, RPS6, RPS7,
RPS8, RPS9, RPTN, RRP1, RRP12, RRP1B, RSL1D1, RTCB, RTRAF, RUVBL1, RUVBL2, S100A10, S100A6, S100A9, SACK1C, SAFB, SAMHD1, SART1, SCIN, SDHA, SEC23A, SEC24B, SEC24C, SEC61A1, SEPTIN2,
SEPTIN9, SERBP1, SERPINH1, SERTAD3, SET, SETX, SF3A1, SF3A2, SF3A3, SF3B1, SF3B2, SF3B3, SF3B5, SFPQ, SGPL1, SHC1, SHMT1, SHMT2, SLC16A1, SLC25A13, SLC25A3, SLC25A4, SLC25A5, SLC25A6, SLIRP,
SMARCA5, SMARCC2, SMCR8, SMPDL3A, SMU1, SND1, SNRNP200, SNRPA1, SNRPB, SNRPB2, SNRPC, SNRPD1, SNRPD2, SNRPD3, SNRPE, SNRPG, SORBS3, SOS1, SOX15, SPECC1, SPECC1L, SPEF2, SPTAN1, SPTBN1, SQSTM1,
SRCAP, SREK1, SRP14, SRP9, SRPK1, SRPRB, SRPX, SRRM2, SRRT, SRSF1, SRSF10, SRSF11, SRSF2, SRSF3, SRSF4, SRSF5, SRSF6, SRSF7, SRSF9, SSB, SSBP1, SSR4, STBD1, STK3, STK4,
STRAP, STRBP, SUB1, SUMO1, SUMO2, SUMO3, SUPT5H, SUZ12, SVIL, SYNCRIP, SYNPO, TAF15, TAOK2, TARDBP, TBC1D2B, TBK1, TCP1, TECR, TFAM, TFB2M, TFG, TGM3, THOC6, THRAP3, TIA1,
TIAL1, TIMM50, TMEM160, TMOD3, TMPO, TNRC6B, TNS3, TOPORS, TOX4, TP53, TP53BP1, TPM1, TPM2, TPR, TRA2A, TRAP1, TRIM21, TRIM25, TRIM28, TRIM29, TRIM41, TRMT112, TRMT6, TRMT61A, TSLIG3B,
TTN, TTR, TUBA1B, TUBA1C, TUBA3C, TUBA4A, TUBB, TUBB1, TUBB2A, TUBB3, TUBB4B, TUFM, TXN, TXNDC2, U2AF2, U2SURP, UACA, UBA52, UBB, UBC, UBE2L3, UGDH, USP10, USP39, VARS1,
VAV2, VAV3, VIM, WDR1, WDR11, WDR48, XPNPEP3, XRCC5, XRCC6, XRN2, YAE1, YARS2, YBX3, YLPM1, YTHDF3, YWHAE, YWHAG, YWHAH, YWHAQ, YWHAZ, ZC3H15, ZCCHC8, ZNF207, ZNF326, ZNF638,
ZRANB2, ZSCAN18

Set: SAFB2
scaffold attachment factor B2.  (NCBI Entrez Gene Database, 9667)
Link: http://www.ncbi.nlm.nih.gov/gene/9667
